Organism: Caenorhabditis elegans
Source: WormBase anatomy annotations

Genes expressed here (4):
- nhr-2 (Nuclear hormone receptor family member nhr-2): uncertain, WBPaper00002779
- elt-6 (Transcription factor elt-6): WBPaper00004833
- egl-18 (Putative transcription factor egl-18): WBPaper00004833
- hcp-3 (Histone H3-like centromeric protein hcp-3): uncertain, WBPaper00005281

Genes expressed here: WBPaper00040986 (11):
alr-1, ceh-41, egl-27, lin-26, myrf-2, nhr-49, R144.3, rad-54.L2, saeg-2, sup-37, zip-8

Genes expressed here: enriched, WBPaper00061340 (299):
abce-1, adah-1, algn-2, alkb-8, arch-1, ascc-1, asfl-1, asp-4, atz-1, B0205.9, bud-31, C01A2.1, C03C10.2, C03D6.9, C04H5.1, C05A9.2, C06E1.1, C08B11.9, C08F1.10, C08F1.6, C09G12.17, C09G4.4, C14B1.2, C14B1.3, C17E4.11,
C24H12.1, C24H12.2, C30A5.4, C34F6.5, C39B5.2, C40A11.2, C40A11.3, C40A11.4, C40A11.6, C41D11.9, C45B11.6, C48D1.1, cacn-1, casc-3, cdc-14, cdk-4, cdk-7, cdl-1, ceh-32, ceh-34, ceh-45, ceh-53, ces-1, cest-17, cest-7,
cfp-1, cfz-2, chaf-1, chat-1, chl-1, clec-258, cmt-1, col-176, cox-11, cpf-1, cpn-1, ctf-18, cyk-4, D1022.4, D2096.7, damt-1, ddx-10, dgn-1, dhhc-1, dhps-1, dhs-13, dod-6, dph-1, duxl-1, efhd-1,
efl-3, efn-4, egl-44, egl-46, enpl-1, epc-1, erh-2, erl-1, eya-1, F07B7.8, F09G2.2, F10E9.4, F14B4.1, F16B12.6, F19B10.4, F21D9.1, F21D9.11, F26A1.1, F26E4.7, F26F4.5, F26F4.6, F26F4.8, F28B4.4, F31E3.6, F33H2.6,
F38A5.2, F39B2.3, F39B2.5, F40G9.15, F40G9.5, F40G9.6, F44F1.6, F48E3.6, F56A8.4, F56A8.5, F57G12.1, fbxa-23, fbxa-83, fbxb-37, fbxb-41, fbxb-45, fbxb-66, fbxb-70, fbxc-19, fbxc-25, fbxc-34, fbxc-51, fbxl-2, fbxl-5, fdps-1,
gadr-3, gcna-1, gem-4, glel-1, glit-1, gmn-1, gop-2, grl-11, gtsf-1, hda-2, hex-2, hil-2, hil-3, hira-1, his-24, his-31, his-32, his-60, hlh-14, hlh-2, hmgs-1, homt-1, hpo-12, hpo-31, ify-1,
JC8.7, K02F3.12, K10D2.5, K11G12.6, klp-19, knl-2, lam-3, lgc-11, lin-12, lin-17, lipl-7, lpd-2, lsm-8, M03B6.4, mcat-1, mcrs-1, mdf-1, mdt-20, mdt-4, mdt-6, mes-4, metl-5, mis-12, mob-1, mrps-2,
nars-2, ncl-1, nefr-1, nfyb-1, nhr-102, nlp-27, nlr-1, nop-1, npp-16, npp-19, npp-2, npp-4, npr-25, nyn-1, pash-1, pdi-1, pha-1, pha-4, pigg-1, pir-1, pir-2, plrg-1, pop-1, prmt-1, R04A9.7,
R05D11.9, R05D3.8, R06C7.6, R08E3.3, R166.2, rbbp-5, rfc-1, rfc-3, rfc-4, rfp-1, rmif-2, rsa-1, ruvb-1, sas-5, sas-7, sfxn-1.4, sgo-1, skr-20, skr-21, sld-2, smf-1, smg-3, smrc-1, snr-1, spdl-1,
spe-36, spe-42, sre-52, sto-1, swan-1, sys-1, T02E9.5, T02H6.1, T04D1.2, T04H1.5, T06E6.1, T10E9.1, T10E9.2, T12G3.4, T16A1.10, T20G5.8, T23H2.3, T24C4.2, T25B2.1, T25D10.4, T26C12.3, T26E3.4, T27A1.2, T28C6.10, tag-342,
tam-1, tcl-2, tgt-2, tmed-13, trul-1, tsp-13, ttr-9, ubc-17, ugt-11, ugt-61, unc-86, urb-1, vab-15, vep-1, ver-3, W03G11.4, W04A8.5, W04D2.4, W04H10.2, W05H9.4, W09G3.1, wapl-1, wve-1, Y17G9B.11, Y20F4.8,
Y23H5B.5, Y45G5AM.7, Y46G5A.8, Y47D3A.1, Y47G6A.31, Y4C6B.1, Y50D4A.5, Y51H7C.10, Y5F2A.4, Y66D12A.19, Y71F9AL.6, Y71H2B.11, Y75B8A.18, Y82E9BL.18, Y82E9BR.17, zeel-1, ZK1058.3, ZK512.1, ZK632.11, ZK686.5, ZK836.3, ZK899.2, znf-236, ztf-11

Structure: ABalpapppa
embryonic cell
Identifier: WBbt:0006701
Parent terms: is a embryonic cell
